Organism: Homo sapiens
Source: ChEA3 tissue library, skin
Content: genes co-expressed with the factor in samples of this tissue

Co-expressed genes (300):
ATCAY VENTX CYP3A43 BCL2L15 ACOXL PRAM1 LILRA2 AC110926.4 PDCD6IPP2 FRRS1L ATP1A4 SPIB RP11-809N15.3 NR5A2 CEACAM22P CFAP97D1 AC016712.1 SLIRP-OT1 RPS6P20 ZNF724 SVOP POLN RP11-229P13.2 GTF2IP7 LGSN
F2RL3 NCMAP CRIPTO3 BSND ACBD7 ZNF620 ABHD1 MRPS17P1 RP11-586D19.1 DGKB IZUMO2 AC156455.2 NLRP12 IYD C1orf167 AP006285.1 AP006285.2 NPFFR1 YWHAQP5 CHST6 IZUMO1 DRAXIN CCDC198 FFAR4 ASB18
TCF23 ZNF90 ZFR2 KCNK3 AGBL4 ZNF382 MSANTD1 STMND1 RP11-566K19.12 CTRC ZIM3 USHBP1 ADGRD2 RP11-169L17.3 PTCHD1 AC105339.1 ZNF714 AARD CRTAM AC005176.2 TPTE2P2 CTCFL CTD-2521M24.4 DFFB HAMP
DAND5 ZNF850 SLC26A8 PBOV1 TMEM169 NYAP2 PDE4C ZNF169 RP11-124D2.7 NOS2P3 SCIMP TMEM266 VSIG1 ATP6V0D2 C5AR2 RP11-480I12.9 RP11-58E21.1 MEFV SRARP ADGRG2 MYT1L FAM153CP CYP1A2 ZNF713 KCNA7
RP11-339B9.1 PSPN MRLN IL10 CDC20B ZNF969P RP11-597G23.1 RP11-1016B18.1 ZNF674 ACTG1P9 SLC28A2 MTCO1P25 GSTT4 TERB1 CLNK NMUR1 IL12RB1 HMGB1P39 HCAR1 RP11-270M14.1 MDS2 SLC36A3 KCNG4 MKRN9P RP11-153I24.5
SCN3B TMEM213 ONECUT3 NDE1P2 GOLGA6L22 GP2 MED15P9 SPMIP5 LINC03042 PDZD7 IAPP RP11-483G21.3 RP11-428G5.7 PDE6B RIMKLA AC063976.7 PLEKHD1 PRR27 ZNF835 CATIP FCAR TMEM239 CEP76 SLC13A5 PLA2G2C
PTGES3L PMCHL1 ABCC6 SNTG1 BEND2 ZNF556 TOR1AIP2 FRMPD3 MORN3 RP11-307A17.2 KCTD19 TLCD3B TLR10 AC074019.2 GPR82 SCN11A CATSPERG ZNF660 OTUD6A PRSS40A GALR1 SAG ADRA1A SLAMF6 HECW1
NUGGC UNGP1 BNIP3P37 DMBT1L1 LRRD1 MOBP AC009967.3 RP11-583F2.1 RP11-77H9.1 NAP1L6P CAPZA1 TTC16 AQP6 SMIM31 CLLU1 FBXW12 RP11-15G8.1 RP11-362F19.2 DIRAS2 C2orf92 CDH18 STRN3 MTND4P30 RP11-310N16.1 AL354828.1
ZNF385C CTB-134H23.3 PPP5D1P ZNF554 CFAP92 LY9 AGXT FER1L5 TMEM105 VENTXP4 ZNF793 ATP1B4 OLA1P2 SULT2A1 ZNF785 RP5-1000K24.2 CIROZ KLB LILRB1 CYP17A1 XKR5 HRH4 WNT9B ZBTB8B CD22
NOTO TMEM78 RP1-217P22.2 FUT9 SYNE4 RP11-44F14.1 RP11-208P4.1 APOC1P1 ELOCP33 EIF3EP2 SIGLEC11 TMEM130 CRX RP11-402K9.1 DACT3 SEC22B ANKRD62 AP4S1 PCDH11Y FUT6 AC012454.4 RP11-624J6.2 DOCK8-AS1 SLC36A2 CTD-2554C21.2
CTC-281F24.3 CCDC62 FAM227A NR1I3 PNLIPRP1 WBP2NL CDH7 RP11-333E13.4 RHBG LYL1 SIGLEC8 CTC-543D15.1 NIBAN3 DHODH SLC24A2 AC111200.2 SH2D6 TRIM73 RP11-365F18.3 TAS2R4 NANOG NWD1 FCRL2 OLA1P3 ZNF557
OR51E2 CDH17 PRND ZNF8 TVP23C DRC8 CA5A LILRA6 ARHGDIG UPB1 ZNF619 KIF6 WDR31 ZNF540 C2orf81 CABP4 NANOGP1 CLEC4C RHOH TMEM145 MTFMT ZNF738 KCNE1 SLC14A2 PCDH11X

Transcription factor: ZNF486 (zinc finger protein 486)
